Hartnup disease pathway
Rattus norvegicus, Rat Genome Database Pathway Ontology annotations

An autosomal recessive disorder caused by alterations in the transport of neutral amino acids in the intestine and proximal renal tubules. The condition is associated with psychosis and mental retardation.

Identifier: PW:0001977
Parent terms: is a kidney disease pathway; is a inborn error of brain metabolic pathway; is a inborn error amino acid transport disorder pathway
Evidence codes: ISO sequence orthology

Genes annotated directly: ISO from SMPDB (33):
Aqp1, Aqp2, Aqp3, Atp1a1, Atp1a2, Atp1a3, Atp1a4, Atp1b1, Atp1b2, Atp1b3, Atp1b4, Clcnka, Fxyd2, Nr3c2, Scnn1a, Scnn1b, Scnn1g, Slc12a1, Slc12a3, Slc12a6, Slc14a2, Slc1a1, Slc22a2, Slc22a6, Slc38a4,
Slc3a1, Slc3a2, Slc6a20a, Slc7a5, Slc7a6, Slc7a7, Slc7a8, Slc7a9
